Organism: Homo sapiens
Source: Harmonizome dataset COMPARTMENTS Curated Protein Localization Evidence Scores 2025
Set type: cellular component
Association: protein-cellular component associations by integrating evidence from manual literature curation
Measurement: association by literature curation

Genes (51):
- MPHOSPH8 (M-phase phosphoprotein 8)
- HMGA2 (high mobility group AT-hook 2)
- SNAI1 (snail family transcriptional repressor 1)
- SIRT1 (sirtuin 1)
- IKZF1 (IKAROS family zinc finger 1)
- CDKN2A (cyclin dependent kinase inhibitor 2A)
- H2AZ1 (H2A.Z variant histone 1)
- PSIP1 (PC4 and SRSF1 interacting protein 1)
- CENPC (centromere protein C)
- SIRT6 (sirtuin 6)
- HMGA1 (high mobility group AT-hook 1)
- SUV39H1 (SUV39H1 histone lysine methyltransferase)
- FLYWCH1 (FLYWCH-type zinc finger 1)
- LRWD1 (leucine rich repeats and WD repeat domain containing 1)
- INCENP (inner centromere protein)
- MECP2 (methyl-CpG binding protein 2)
- H1-5 (H1.5 linker histone, cluster member)
- BEND3 (BEN domain containing 3)
- RRP8 (ribosomal RNA processing 8)
- TASOR (transcription activation suppressor)
- SALL1 (spalt like transcription factor 1)
- CNOT12 (CCR4-NOT transcription complex subunit 12)
- UHRF1 (ubiquitin like with PHD and ring finger domains 1)
- FOXC1 (forkhead box C1)
- MORC2 (MORC family CW-type zinc finger 2)
- H1-4 (H1.4 linker histone, cluster member)
- BAZ2A (bromodomain adjacent to zinc finger domain 2A)
- KMT5C (lysine methyltransferase 5C)
- ZBTB18 (zinc finger and BTB domain containing 18)
- MACROH2A1 (macroH2A.1 histone)
- SLC25A2 (solute carrier family 25 member 2)
- NCAPD3 (non-SMC condensin II complex subunit D3)
- HELLS (helicase, lymphoid specific)
- ANAPC7 (anaphase promoting complex subunit 7)
- UHRF2 (ubiquitin like with PHD and ring finger domains 2)
- WDR76 (WD repeat domain 76)
- CHD6 (chromodomain helicase DNA binding protein 6)
- ZNF618 (zinc finger protein 618)
- SIRT2 (sirtuin 2)
- CBX3 (chromobox 3)
- SMARCAD1 (SNF2 related chromatin remodeling ATPase with DExD box 1)
- ATRX (ATRX chromatin remodeler)
- CHRAC1 (chromatin accessibility complex subunit 1)
- CBX5 (chromobox 5)
- CBX2 (chromobox 2)
- CBX1 (chromobox 1)
- EZH1 (enhancer of zeste 1 polycomb repressive complex 2 subunit)
- BAZ1A (bromodomain adjacent to zinc finger domain 1A)
- POLE3 (DNA polymerase epsilon 3, accessory subunit)
- SMARCA5 (SNF2 related chromatin remodeling ATPase 5)
- BAZ1B (bromodomain adjacent to zinc finger domain 1B)

Gene set: Heterochromatin
A compact and highly condensed form of chromatin. (Gene Ontology, GO_0000792)
Link: http://amigo.geneontology.org/amigo/term/GO:0000792
